Organism: Rattus norvegicus
Source: miEAA, GO Annotations indirect mature

microRNAs (1):
- rno-miR-30a-5p

microRNA set: gamma-secretase complex (GO:0070765)
